Relations of Homo sapiens NPAS3 in MSigDB transcription factor motif sets, through Pathway Commons

NPAS3 has its expression controlled by DDIT3; FOXJ1; FOXO4; IRF8; ITGAL; MAF; PDX1; POU2F1; PRRX2; RFX1; ZEB1.